Gene list: TG(18:2(9Z,12Z)/20:4(8Z,11Z,14Z,17Z)/20:3n6)
Species: Homo sapiens
Database: Harmonizome dataset HMDB Metabolites of Enzymes
Link: http://www.hmdb.ca/metabolites/HMDB52774
Set type: metabolite
Association: protein-metabolite associations by manual literature curation
Measurement: association by literature curation

Genes (34):
APOE, APOA5, LIPE, APOC3, MOGAT3, CPT2, LIPF, CEL, PNPLA3, APOA4, DGAT2, PLB1, MOGAT1, APOA1, CPT1A, LIPG, MOGAT2, SLC27A1, PNLIP, PNLIPRP2, LIPA, MTTP, APOB, P4HB, LIPC,
CD36, MGLL, CES1, PNLIPRP1, PNPLA4, CETP, DGAT1, CPT1B, LPL
